GO term: mannosyltransferase complex
Species: Dictyostelium discoideum
Database: Gene Ontology annotations
Description: A complex that possesses mannosyltransferase activity.
Identifier: GO:0031501
Parent terms: is a intracellular protein-containing complex; is a transferase complex
Child terms with annotated genes: dolichol-phosphate-mannose synthase complex (3); glycosylphosphatidylinositol-mannosyltransferase I complex (1)
Aspect: cellular component
Evidence codes: IBA biological aspect of ancestor

Genes annotated directly (1):
- DDB_G0280891 (phosphatidylinositol glycan, class V): part of, IBA

Further genes annotated to more specific terms (4):
dpm2-1 dpm2-2 dpm3 pigM
